Organism: Saccharomyces cerevisiae
Source: Enrichr library PPI Hub Proteins
Set type: proteins that physically interact with the named protein or belong to its complex
Resource: http://amp.pharm.mssm.edu/X2K

Genes (143):
ARB1, BMS1, BRX1, BUD20, CDC123, CDC60, CGR1, CIC1, CIN1, CLU1, DBP10, DBP2, DBP9, DRS1, DSS4, EBP2, ECM10, ERB1, ERP2, FPR4, GCN1, GFA1, HAS1, HSC82, HSP78,
IPI1, IPI3, IST2, JJJ1, LHP1, LOC1, LSG1, MAK21, MAK5, MIS1, MRT4, MYO4, NAF1, NAN1, NIP7, NMD3, NOC2, NOC3, NOG1, NOG2, NOP1, NOP12, NOP13, NOP15, NOP2,
NOP4, NOP7, NSA1, NSA2, NUG1, PIM1, POL5, PUF6, PWP1, REA1, REI1, RIX1, RIX7, RLP7, RPF1, RPF2, RPL11A, RPL11B, RPL12A, RPL13A, RPL13B, RPL14A, RPL15A, RPL15B, RPL16A,
RPL16B, RPL17A, RPL18A, RPL19A, RPL1A, RPL20A, RPL23A, RPL24A, RPL25, RPL26B, RPL27A, RPL28, RPL2A, RPL3, RPL30, RPL31A, RPL33A, RPL33B, RPL35A, RPL36A, RPL36B, RPL38, RPL43A, RPL4B, RPL5,
RPL6A, RPL6B, RPL7A, RPL7B, RPL8A, RPL8B, RPL9A, RPP0, RPP2B, RPS13, RPS14A, RPS14B, RPS16A, RPS18A, RPS22B, RPT5, RRP1, RRP12, RRP5, RRS1, RSA3, RTR1, SDA1, SHM1, SPB1,
SPB4, SSA1, SSA2, SSB1, SSB2, SSZ1, SXM1, TIF6, TMA16, TYW1, URA2, URB1, URB2, UTP20, UTP8, VMA2, YOR1, YTM1

Set: ARX1
